Organism: Homo sapiens
Source: singleCellBase
Tissue: Blood

Markers, PMID 30110645 (7):
LTB, EIF2AK4, S100B, EEF2, CST7, CD1A, IL18

Cell type: Hla-dr+clec9a cd1c+btla+ cells, Blood
Papers: Large-Scale Human Dendritic Cell Differentiation Revealing Notch-Dependent Lineage Bifurcation and Heterogeneity
